Organism: Homo sapiens
Source: Rat Genome Database Pathway Ontology annotations
Evidence codes: ISO sequence orthology

Genes annotated directly (3):
- CAPN1 (calpain 1): ISO PMID:17429681
- CAPN2 (calpain 2): ISO PMID:17429681
- CAST (calpastatin): ISO PMID:17429681

Pathway: the proteolytic pathway involving calcium-dependent proteases
A protein degradation pathway that involves calcium-dependent proteases  (e.g., calpains) ,
Identifier: PW:0000183
Parent terms: is a protein degradation pathway
